microRNA set: olfactory placode formation
Species: Homo sapiens
Database: miEAA, miRPathDB GO Biological process mature

microRNAs (4):
hsa-miR-605-5p, hsa-miR-670-5p, hsa-miR-198, hsa-miR-30b-5p
